Gene set: BL1097 (DYRK3)
Species: Homo sapiens
Database: Harmonizome dataset NURSA Protein Complexes
Set type: protein complex
Association: protein-protein complex associations by identification of protein in complex recovered using IP-MS
Measurement: protein complex by immuno-precipitation followed by mass spectrometry

Genes (110):
- PRDX1 (peroxiredoxin 1)
- RPL12 (ribosomal protein L12)
- MARS1 (methionyl-tRNA synthetase 1)
- LHX1 (LIM homeobox 1)
- PRKDC (protein kinase, DNA-activated, catalytic subunit)
- HSPA5 (heat shock protein family A (Hsp70) member 5)
- LARS1 (leucyl-tRNA synthetase 1)
- TRRAP (transformation/transcription domain associated protein)
- RARS1 (arginyl-tRNA synthetase 1)
- EEF1G (eukaryotic translation elongation factor 1 gamma)
- MEF2C (myocyte enhancer factor 2C)
- TOP2A (DNA topoisomerase II alpha)
- DEK (DEK proto-oncogene)
- MEF2A (myocyte enhancer factor 2A)
- GTF2I (general transcription factor IIi)
- NDRG1 (N-myc downstream regulated 1)
- CUX1 (cut like homeobox 1)
- GAPDH (glyceraldehyde-3-phosphate dehydrogenase)
- HSPB1 (heat shock protein family B (small) member 1)
- LMNA (lamin A/C)
- SERPINB4 (serpin family B member 4)
- MATR3 (matrin 3)
- ACTB (actin beta)
- DOCK9 (dedicator of cytokinesis 9)
- UBC (ubiquitin C)
- RPLP0 (ribosomal protein lateral stalk subunit P0)
- GTF3C5 (general transcription factor IIIC subunit 5)
- ACTL6A (actin like 6A)
- EMG1 (EMG1 N1-specific pseudouridine methyltransferase)
- KIFC1 (kinesin family member C1)
- TBR1 (T-box brain transcription factor 1)
- TARDBP (TAR DNA binding protein)
- S100A9 (S100 calcium binding protein A9)
- CCT4 (chaperonin containing TCP1 subunit 4)
- DHX16 (DEAH-box helicase 16)
- KARS1 (lysyl-tRNA synthetase 1)
- TUBB (tubulin beta class I)
- IARS1 (isoleucyl-tRNA synthetase 1)
- EIF4A2 (eukaryotic translation initiation factor 4A2)
- HSPA6 (heat shock protein family A (Hsp70) member 6)
- HSPA1B (heat shock protein family A (Hsp70) member 1B)
- HSP90AB1 (heat shock protein 90 alpha family class B member 1)
- SNAPC4 (small nuclear RNA activating complex polypeptide 4)
- VIM (vimentin)
- DARS1 (aspartyl-tRNA synthetase 1)
- TUBA4A (tubulin alpha 4a)
- DDB1 (damage specific DNA binding protein 1)
- NUMA1 (nuclear mitotic apparatus protein 1)
- SHROOM3 (shroom family member 3)
- EIF2S3 (eukaryotic translation initiation factor 2 subunit gamma)
- FHL2 (four and a half LIM domains 2)
- EEF1A1 (eukaryotic translation elongation factor 1 alpha 1)
- HSPA1L (heat shock protein family A (Hsp70) member 1 like)
- DSP (desmoplakin)
- SRP9 (signal recognition particle 9)
- SERPINA12 (serpin family A member 12)
- TUBA1C (tubulin alpha 1c)
- RPL11 (ribosomal protein L11)
- DDX5 (DEAD-box helicase 5)
- TUBB3 (tubulin beta 3 class III)
- RAB3GAP1 (RAB3 GTPase activating protein catalytic subunit 1)
- GCN1 (GCN1 activator of EIF2AK4)
- RUVBL2 (RuvB like AAA ATPase 2)
- U2AF1 (U2 small nuclear RNA auxiliary factor 1)
- LYZ (lysozyme)
- TUBA3E (tubulin alpha 3e)
- H2AZ2 (H2A.Z variant histone 2)
- SH3GL1 (SH3 domain containing GRB2 like 1, endophilin A2)
- PHGDH (phosphoglycerate dehydrogenase)
- DDX17 (DEAD-box helicase 17)
- CLTC (clathrin heavy chain)
- NACA (nascent polypeptide associated complex subunit alpha)
- S100A7 (S100 calcium binding protein A7)
- HSP90AA1 (heat shock protein 90 alpha family class A member 1)
- TRIP13 (thyroid hormone receptor interactor 13)
- PARP1 (poly(ADP-ribose) polymerase 1)
- ILF3 (interleukin enhancer binding factor 3)
- NLE1 (notchless homolog 1)
- SFPQ (splicing factor proline and glutamine rich)
- ATE1 (arginyltransferase 1)
- EEF1A2 (eukaryotic translation elongation factor 1 alpha 2)
- DCD (dermcidin)
- XRCC5 (X-ray repair cross complementing 5)
- MAD1L1 (mitotic arrest deficient 1 like 1)
- HNRNPU (heterogeneous nuclear ribonucleoprotein U)
- FEN1 (flap structure-specific endonuclease 1)
- R3HDML (R3H domain containing like)
- RUVBL1 (RuvB like AAA ATPase 1)
- HSPA1A (heat shock protein family A (Hsp70) member 1A)
- YBX1 (Y-box binding protein 1)
- FHL3 (four and a half LIM domains 3)
- C10orf95 (chromosome 10 open reading frame 95)
- TNPO2 (transportin 2)
- IGFBP3 (insulin like growth factor binding protein 3)
- S100A8 (S100 calcium binding protein A8)
- RFC4 (replication factor C subunit 4)
- CCT8 (chaperonin containing TCP1 subunit 8)
- GTF3C3 (general transcription factor IIIC subunit 3)
- HCFC1 (host cell factor C1)
- TUBB4B (tubulin beta 4B class IVb)
- HSPA8 (heat shock protein family A (Hsp70) member 8)
- EIF2S1 (eukaryotic translation initiation factor 2 subunit alpha)
- FLNA (filamin A)
- ZNF239 (zinc finger protein 239)
- RPRD2 (regulation of nuclear pre-mRNA domain containing 2)
- EPRS1 (glutamyl-prolyl-tRNA synthetase 1)
- TUBG2 (tubulin gamma 2)
- TUBA1B (tubulin alpha 1b)
- NUCLEOLIN (nucleolin multifunctional protein)
- LGALS7B (galectin 7B)
